DNA-templated transcription (GO:0006351)
Homo sapiens, miEAA, GO Annotations indirect mature

microRNAs (814):
hsa-let-7a-3p, hsa-let-7a-5p, hsa-let-7b-3p, hsa-let-7b-5p, hsa-let-7c-3p, hsa-let-7e-5p, hsa-let-7f-1-3p, hsa-let-7f-2-3p, hsa-let-7g-5p, hsa-miR-1-3p, hsa-miR-100-3p, hsa-miR-101-3p, hsa-miR-101-5p, hsa-miR-103a-3p, hsa-miR-105-5p, hsa-miR-106a-3p, hsa-miR-106a-5p, hsa-miR-106b-5p, hsa-miR-107, hsa-miR-10a-5p, hsa-miR-10b-3p, hsa-miR-1180-3p, hsa-miR-1180-5p, hsa-miR-1185-1-3p, hsa-miR-1185-2-3p,
hsa-miR-1193, hsa-miR-1197, hsa-miR-1202, hsa-miR-1207-5p, hsa-miR-1224-5p, hsa-miR-1225-3p, hsa-miR-1228-3p, hsa-miR-122b-3p, hsa-miR-1233-3p, hsa-miR-1234-3p, hsa-miR-1236-3p, hsa-miR-1238-3p, hsa-miR-1238-5p, hsa-miR-124-3p, hsa-miR-1243, hsa-miR-1247-3p, hsa-miR-1249-5p, hsa-miR-1250-3p, hsa-miR-1252-5p, hsa-miR-125a-3p, hsa-miR-125a-5p, hsa-miR-125b-2-3p, hsa-miR-125b-5p, hsa-miR-126-3p, hsa-miR-1260b,
hsa-miR-1262, hsa-miR-1266-3p, hsa-miR-1267, hsa-miR-1272, hsa-miR-1273c, hsa-miR-1278, hsa-miR-128-3p, hsa-miR-1281, hsa-miR-1283, hsa-miR-1289, hsa-miR-129-5p, hsa-miR-1293, hsa-miR-1296-5p, hsa-miR-1303, hsa-miR-1304-3p, hsa-miR-1305, hsa-miR-130a-3p, hsa-miR-130b-3p, hsa-miR-130b-5p, hsa-miR-132-3p, hsa-miR-1324, hsa-miR-133a-3p, hsa-miR-133b, hsa-miR-134-3p, hsa-miR-1343-5p,
hsa-miR-135a-5p, hsa-miR-138-2-3p, hsa-miR-143-3p, hsa-miR-143-5p, hsa-miR-144-3p, hsa-miR-144-5p, hsa-miR-145-5p, hsa-miR-1468-3p, hsa-miR-146a-3p, hsa-miR-146a-5p, hsa-miR-146b-5p, hsa-miR-148a-3p, hsa-miR-149-3p, hsa-miR-149-5p, hsa-miR-150-3p, hsa-miR-150-5p, hsa-miR-153-5p, hsa-miR-1537-5p, hsa-miR-1538, hsa-miR-154-5p, hsa-miR-155-5p, hsa-miR-15a-5p, hsa-miR-15b-3p, hsa-miR-15b-5p, hsa-miR-16-5p,
hsa-miR-17-3p, hsa-miR-17-5p, hsa-miR-181a-5p, hsa-miR-181b-5p, hsa-miR-181c-5p, hsa-miR-181d-5p, hsa-miR-182-5p, hsa-miR-1827, hsa-miR-183-3p, hsa-miR-183-5p, hsa-miR-185-5p, hsa-miR-186-3p, hsa-miR-186-5p, hsa-miR-187-5p, hsa-miR-188-5p, hsa-miR-18a-5p, hsa-miR-18b-5p, hsa-miR-190a-3p, hsa-miR-1910-3p, hsa-miR-1911-3p, hsa-miR-192-3p, hsa-miR-192-5p, hsa-miR-193a-3p, hsa-miR-193b-3p, hsa-miR-193b-5p,
hsa-miR-195-5p, hsa-miR-196a-3p, hsa-miR-197-3p, hsa-miR-1976, hsa-miR-198, hsa-miR-199a-5p, hsa-miR-199b-5p, hsa-miR-19a-3p, hsa-miR-19b-3p, hsa-miR-200a-3p, hsa-miR-200b-3p, hsa-miR-203a-3p, hsa-miR-204-5p, hsa-miR-205-5p, hsa-miR-206, hsa-miR-20a-5p, hsa-miR-20b-5p, hsa-miR-21-3p, hsa-miR-21-5p, hsa-miR-211-3p, hsa-miR-2115-3p, hsa-miR-212-3p, hsa-miR-215-5p, hsa-miR-216b-5p, hsa-miR-217-5p,
hsa-miR-218-5p, hsa-miR-221-3p, hsa-miR-222-3p, hsa-miR-223-3p, hsa-miR-223-5p, hsa-miR-224-5p, hsa-miR-2276-3p, hsa-miR-2276-5p, hsa-miR-23a-3p, hsa-miR-23b-3p, hsa-miR-24-3p, hsa-miR-2467-3p, hsa-miR-2467-5p, hsa-miR-2681-5p, hsa-miR-2682-5p, hsa-miR-26a-5p, hsa-miR-26b-5p, hsa-miR-27a-3p, hsa-miR-27b-3p, hsa-miR-296-3p, hsa-miR-297, hsa-miR-29a-3p, hsa-miR-29b-1-5p, hsa-miR-29c-3p, hsa-miR-300,
hsa-miR-301a-3p, hsa-miR-301a-5p, hsa-miR-301b-3p, hsa-miR-301b-5p, hsa-miR-302a-3p, hsa-miR-302a-5p, hsa-miR-302b-3p, hsa-miR-302c-3p, hsa-miR-302d-3p, hsa-miR-302e, hsa-miR-30a-3p, hsa-miR-30a-5p, hsa-miR-30b-3p, hsa-miR-30b-5p, hsa-miR-30c-5p, hsa-miR-30d-5p, hsa-miR-31-5p, hsa-miR-3117-3p, hsa-miR-3120-5p, hsa-miR-3121-5p, hsa-miR-3124-3p, hsa-miR-3127-3p, hsa-miR-3140-3p, hsa-miR-3144-3p, hsa-miR-3148,
hsa-miR-3149, hsa-miR-3150a-3p, hsa-miR-3152-5p, hsa-miR-3157-5p, hsa-miR-3158-5p, hsa-miR-3160-3p, hsa-miR-3161, hsa-miR-3163, hsa-miR-3165, hsa-miR-3175, hsa-miR-3179, hsa-miR-3185, hsa-miR-3187-3p, hsa-miR-3188, hsa-miR-3194-3p, hsa-miR-3198, hsa-miR-32-3p, hsa-miR-3200-5p, hsa-miR-3202, hsa-miR-320a-3p, hsa-miR-320b, hsa-miR-320c, hsa-miR-320d, hsa-miR-323a-3p, hsa-miR-324-5p,
hsa-miR-328-3p, hsa-miR-329-3p, hsa-miR-329-5p, hsa-miR-330-3p, hsa-miR-331-3p, hsa-miR-331-5p, hsa-miR-335-5p, hsa-miR-338-3p, hsa-miR-33a-3p, hsa-miR-342-3p, hsa-miR-342-5p, hsa-miR-345-3p, hsa-miR-345-5p, hsa-miR-34a-3p, hsa-miR-34a-5p, hsa-miR-34b-5p, hsa-miR-34c-5p, hsa-miR-361-5p, hsa-miR-3612, hsa-miR-3613-3p, hsa-miR-3617-3p, hsa-miR-362-3p, hsa-miR-3621, hsa-miR-3622a-3p, hsa-miR-3622b-3p,
hsa-miR-363-5p, hsa-miR-3654, hsa-miR-3658, hsa-miR-3659, hsa-miR-365a-3p, hsa-miR-365b-3p, hsa-miR-3661, hsa-miR-3662, hsa-miR-3663-5p, hsa-miR-3666, hsa-miR-367-5p, hsa-miR-3672, hsa-miR-3675-3p, hsa-miR-3678-3p, hsa-miR-3682-3p, hsa-miR-3683, hsa-miR-3686, hsa-miR-3688-3p, hsa-miR-3689a-5p, hsa-miR-3689b-5p, hsa-miR-3689e, hsa-miR-3689f, hsa-miR-370-5p, hsa-miR-371a-5p, hsa-miR-371b-5p,
hsa-miR-372-3p, hsa-miR-372-5p, hsa-miR-373-3p, hsa-miR-373-5p, hsa-miR-374a-3p, hsa-miR-374a-5p, hsa-miR-374b-3p, hsa-miR-374b-5p, hsa-miR-375-3p, hsa-miR-376a-5p, hsa-miR-377-3p, hsa-miR-377-5p, hsa-miR-378a-3p, hsa-miR-378a-5p, hsa-miR-381-3p, hsa-miR-383-3p, hsa-miR-3908, hsa-miR-3915, hsa-miR-3918, hsa-miR-3919, hsa-miR-3921, hsa-miR-3924, hsa-miR-3925-3p, hsa-miR-3925-5p, hsa-miR-3926,
hsa-miR-3928-3p, hsa-miR-3929, hsa-miR-3934-5p, hsa-miR-3940-5p, hsa-miR-3941, hsa-miR-3942-3p, hsa-miR-3960, hsa-miR-3972, hsa-miR-3975, hsa-miR-3978, hsa-miR-409-3p, hsa-miR-411-5p, hsa-miR-421, hsa-miR-422a, hsa-miR-423-3p, hsa-miR-423-5p, hsa-miR-424-5p, hsa-miR-425-5p, hsa-miR-4251, hsa-miR-4253, hsa-miR-4264, hsa-miR-4266, hsa-miR-4267, hsa-miR-4271, hsa-miR-4279,
hsa-miR-4282, hsa-miR-4283, hsa-miR-4287, hsa-miR-4290, hsa-miR-4294, hsa-miR-4295, hsa-miR-4303, hsa-miR-4304, hsa-miR-4306, hsa-miR-4309, hsa-miR-431-5p, hsa-miR-4310, hsa-miR-4311, hsa-miR-4324, hsa-miR-4329, hsa-miR-4422, hsa-miR-4423-3p, hsa-miR-4423-5p, hsa-miR-4424, hsa-miR-4426, hsa-miR-4427, hsa-miR-4429, hsa-miR-4433a-3p, hsa-miR-4435, hsa-miR-4436b-5p,
hsa-miR-4445-5p, hsa-miR-4446-3p, hsa-miR-4453, hsa-miR-4457, hsa-miR-4463, hsa-miR-4467, hsa-miR-4469, hsa-miR-4478, hsa-miR-448, hsa-miR-4480, hsa-miR-4482-3p, hsa-miR-4483, hsa-miR-4485-5p, hsa-miR-4487, hsa-miR-4491, hsa-miR-4494, hsa-miR-4495, hsa-miR-449a, hsa-miR-449b-3p, hsa-miR-449b-5p, hsa-miR-449c-5p, hsa-miR-4502, hsa-miR-4507, hsa-miR-450b-3p, hsa-miR-451b,
hsa-miR-452-3p, hsa-miR-452-5p, hsa-miR-4520-2-3p, hsa-miR-4520-3p, hsa-miR-4524a-3p, hsa-miR-4524a-5p, hsa-miR-4524b-5p, hsa-miR-4528, hsa-miR-4530, hsa-miR-4534, hsa-miR-4538, hsa-miR-454-3p, hsa-miR-4633-3p, hsa-miR-4633-5p, hsa-miR-4634, hsa-miR-4638-5p, hsa-miR-4644, hsa-miR-4647, hsa-miR-4649-3p, hsa-miR-4649-5p, hsa-miR-4652-3p, hsa-miR-4653-3p, hsa-miR-4653-5p, hsa-miR-4657, hsa-miR-4658,
hsa-miR-4659a-3p, hsa-miR-4659a-5p, hsa-miR-4659b-3p, hsa-miR-4659b-5p, hsa-miR-466, hsa-miR-4662b, hsa-miR-4666a-3p, hsa-miR-4666a-5p, hsa-miR-4668-5p, hsa-miR-4669, hsa-miR-4671-5p, hsa-miR-4672, hsa-miR-4677-3p, hsa-miR-4678, hsa-miR-4679, hsa-miR-4680-3p, hsa-miR-4681, hsa-miR-4685-3p, hsa-miR-4685-5p, hsa-miR-4689, hsa-miR-4691-3p, hsa-miR-4691-5p, hsa-miR-4695-5p, hsa-miR-4699-5p, hsa-miR-4701-3p,
hsa-miR-4701-5p, hsa-miR-4706, hsa-miR-4708-5p, hsa-miR-4713-3p, hsa-miR-4716-3p, hsa-miR-4716-5p, hsa-miR-4722-3p, hsa-miR-4722-5p, hsa-miR-4725-3p, hsa-miR-4725-5p, hsa-miR-4728-5p, hsa-miR-4731-3p, hsa-miR-4731-5p, hsa-miR-4734, hsa-miR-4735-3p, hsa-miR-4735-5p, hsa-miR-4742-3p, hsa-miR-4743-3p, hsa-miR-4745-3p, hsa-miR-4747-5p, hsa-miR-4749-5p, hsa-miR-4750-3p, hsa-miR-4753-3p, hsa-miR-4753-5p, hsa-miR-4755-3p,
hsa-miR-4757-5p, hsa-miR-4758-5p, hsa-miR-4760-5p, hsa-miR-4762-3p, hsa-miR-4763-3p, hsa-miR-4768-3p, hsa-miR-4768-5p, hsa-miR-4770, hsa-miR-4772-3p, hsa-miR-4773, hsa-miR-4775, hsa-miR-4776-3p, hsa-miR-4778-5p, hsa-miR-4779, hsa-miR-4781-3p, hsa-miR-4781-5p, hsa-miR-4783-3p, hsa-miR-4783-5p, hsa-miR-4786-5p, hsa-miR-4789-3p, hsa-miR-4789-5p, hsa-miR-4793-5p, hsa-miR-4795-5p, hsa-miR-4797-3p, hsa-miR-4797-5p,
hsa-miR-4799-5p, hsa-miR-4801, hsa-miR-4802-3p, hsa-miR-483-3p, hsa-miR-483-5p, hsa-miR-484, hsa-miR-485-5p, hsa-miR-486-3p, hsa-miR-486-5p, hsa-miR-495-5p, hsa-miR-497-5p, hsa-miR-498-5p, hsa-miR-499a-3p, hsa-miR-499b-3p, hsa-miR-5002-5p, hsa-miR-5003-3p, hsa-miR-5006-5p, hsa-miR-5008-5p, hsa-miR-500b-3p, hsa-miR-5011-5p, hsa-miR-503-3p, hsa-miR-503-5p, hsa-miR-505-3p, hsa-miR-5087, hsa-miR-5088-3p,
hsa-miR-5089-3p, hsa-miR-5089-5p, hsa-miR-5100, hsa-miR-511-3p, hsa-miR-512-3p, hsa-miR-512-5p, hsa-miR-513a-5p, hsa-miR-513b-5p, hsa-miR-515-5p, hsa-miR-516a-3p, hsa-miR-516b-3p, hsa-miR-5186, hsa-miR-5187-3p, hsa-miR-5189-3p, hsa-miR-5192, hsa-miR-5195-3p, hsa-miR-5196-3p, hsa-miR-5196-5p, hsa-miR-519a-3p, hsa-miR-519b-3p, hsa-miR-519c-3p, hsa-miR-519d-3p, hsa-miR-519d-5p, hsa-miR-519e-5p, hsa-miR-520a-3p,
hsa-miR-520b-3p, hsa-miR-520c-3p, hsa-miR-520d-3p, hsa-miR-520d-5p, hsa-miR-520e-3p, hsa-miR-520f-5p, hsa-miR-520g-3p, hsa-miR-520h, hsa-miR-524-5p, hsa-miR-526b-3p, hsa-miR-532-5p, hsa-miR-539-5p, hsa-miR-544a, hsa-miR-545-3p, hsa-miR-545-5p, hsa-miR-548a-3p, hsa-miR-548ac, hsa-miR-548aj-5p, hsa-miR-548ar-3p, hsa-miR-548at-5p, hsa-miR-548au-3p, hsa-miR-548av-3p, hsa-miR-548aw, hsa-miR-548az-3p, hsa-miR-548az-5p,
hsa-miR-548bb-3p, hsa-miR-548c-3p, hsa-miR-548d-3p, hsa-miR-548e-3p, hsa-miR-548e-5p, hsa-miR-548f-3p, hsa-miR-548f-5p, hsa-miR-548g-3p, hsa-miR-548g-5p, hsa-miR-548h-3p, hsa-miR-548m, hsa-miR-548p, hsa-miR-548s, hsa-miR-548t-5p, hsa-miR-548v, hsa-miR-548x-5p, hsa-miR-548z, hsa-miR-551b-5p, hsa-miR-556-5p, hsa-miR-5571-3p, hsa-miR-5571-5p, hsa-miR-558, hsa-miR-5582-3p, hsa-miR-5585-3p, hsa-miR-5587-5p,
hsa-miR-5589-5p, hsa-miR-5590-5p, hsa-miR-562, hsa-miR-564, hsa-miR-567, hsa-miR-5680, hsa-miR-5683, hsa-miR-5687, hsa-miR-5690, hsa-miR-5691, hsa-miR-5692a, hsa-miR-5694, hsa-miR-5695, hsa-miR-5697, hsa-miR-5698, hsa-miR-5701, hsa-miR-5702, hsa-miR-574-3p, hsa-miR-574-5p, hsa-miR-580-3p, hsa-miR-582-5p, hsa-miR-588, hsa-miR-590-3p, hsa-miR-590-5p, hsa-miR-593-3p,
hsa-miR-598-3p, hsa-miR-607, hsa-miR-6072, hsa-miR-6079, hsa-miR-6086, hsa-miR-6088, hsa-miR-6089, hsa-miR-6128, hsa-miR-613, hsa-miR-6131, hsa-miR-6132, hsa-miR-615-3p, hsa-miR-616-3p, hsa-miR-616-5p, hsa-miR-619-5p, hsa-miR-624-3p, hsa-miR-625-5p, hsa-miR-629-3p, hsa-miR-631, hsa-miR-634, hsa-miR-638, hsa-miR-640, hsa-miR-642a-3p, hsa-miR-642a-5p, hsa-miR-642b-3p,
hsa-miR-646, hsa-miR-6499-3p, hsa-miR-650, hsa-miR-6500-5p, hsa-miR-6501-5p, hsa-miR-6504-3p, hsa-miR-6506-5p, hsa-miR-6507-3p, hsa-miR-6507-5p, hsa-miR-6509-3p, hsa-miR-651-3p, hsa-miR-651-5p, hsa-miR-6511a-5p, hsa-miR-6512-3p, hsa-miR-6513-3p, hsa-miR-6514-5p, hsa-miR-6515-3p, hsa-miR-6515-5p, hsa-miR-652-3p, hsa-miR-655-5p, hsa-miR-656-3p, hsa-miR-665, hsa-miR-670-3p, hsa-miR-671-5p, hsa-miR-6715a-3p,
hsa-miR-6715b-3p, hsa-miR-6720-5p, hsa-miR-6727-3p, hsa-miR-6729-5p, hsa-miR-6730-3p, hsa-miR-6731-3p, hsa-miR-6736-3p, hsa-miR-6736-5p, hsa-miR-6740-5p, hsa-miR-6741-3p, hsa-miR-6741-5p, hsa-miR-6742-5p, hsa-miR-6744-3p, hsa-miR-6745, hsa-miR-6746-5p, hsa-miR-6747-3p, hsa-miR-6749-3p, hsa-miR-675-3p, hsa-miR-6753-5p, hsa-miR-6755-3p, hsa-miR-6756-3p, hsa-miR-6756-5p, hsa-miR-6758-3p, hsa-miR-676-5p, hsa-miR-6761-5p,
hsa-miR-6763-5p, hsa-miR-6766-5p, hsa-miR-6771-3p, hsa-miR-6771-5p, hsa-miR-6776-5p, hsa-miR-6777-3p, hsa-miR-6778-3p, hsa-miR-6780b-5p, hsa-miR-6783-5p, hsa-miR-6785-5p, hsa-miR-6787-3p, hsa-miR-6790-5p, hsa-miR-6791-3p, hsa-miR-6792-3p, hsa-miR-6794-3p, hsa-miR-6794-5p, hsa-miR-6797-5p, hsa-miR-6798-5p, hsa-miR-6800-3p, hsa-miR-6801-3p, hsa-miR-6804-5p, hsa-miR-6805-3p, hsa-miR-6805-5p, hsa-miR-6807-5p, hsa-miR-6808-5p,
hsa-miR-6809-3p, hsa-miR-6810-3p, hsa-miR-6812-3p, hsa-miR-6814-5p, hsa-miR-6817-3p, hsa-miR-6818-3p, hsa-miR-6820-5p, hsa-miR-6825-5p, hsa-miR-6828-5p, hsa-miR-6829-3p, hsa-miR-6829-5p, hsa-miR-6830-3p, hsa-miR-6831-3p, hsa-miR-6832-3p, hsa-miR-6832-5p, hsa-miR-6833-3p, hsa-miR-6835-3p, hsa-miR-6836-3p, hsa-miR-6836-5p, hsa-miR-6837-5p, hsa-miR-6838-5p, hsa-miR-6839-3p, hsa-miR-6840-3p, hsa-miR-6843-3p, hsa-miR-6845-3p,
hsa-miR-6846-5p, hsa-miR-6848-3p, hsa-miR-6848-5p, hsa-miR-6849-3p, hsa-miR-6858-5p, hsa-miR-6864-3p, hsa-miR-6867-5p, hsa-miR-6870-3p, hsa-miR-6872-3p, hsa-miR-6873-3p, hsa-miR-6874-5p, hsa-miR-6875-3p, hsa-miR-6878-5p, hsa-miR-6880-5p, hsa-miR-6881-5p, hsa-miR-6883-5p, hsa-miR-6884-5p, hsa-miR-6885-3p, hsa-miR-6888-3p, hsa-miR-6890-3p, hsa-miR-6891-3p, hsa-miR-6892-3p, hsa-miR-6893-5p, hsa-miR-6894-5p, hsa-miR-6895-3p,
hsa-miR-7-1-3p, hsa-miR-7-2-3p, hsa-miR-7107-5p, hsa-miR-7110-3p, hsa-miR-7113-5p, hsa-miR-7114-3p, hsa-miR-7114-5p, hsa-miR-7151-3p, hsa-miR-7152-5p, hsa-miR-7153-3p, hsa-miR-7153-5p, hsa-miR-7157-5p, hsa-miR-7159-3p, hsa-miR-7160-3p, hsa-miR-7160-5p, hsa-miR-7162-3p, hsa-miR-744-3p, hsa-miR-744-5p, hsa-miR-760, hsa-miR-764, hsa-miR-766-3p, hsa-miR-769-3p, hsa-miR-769-5p, hsa-miR-7845-5p, hsa-miR-7847-3p,
hsa-miR-7853-5p, hsa-miR-7856-5p, hsa-miR-7977, hsa-miR-8055, hsa-miR-8061, hsa-miR-8062, hsa-miR-8066, hsa-miR-8068, hsa-miR-8071, hsa-miR-8072, hsa-miR-8076, hsa-miR-8081, hsa-miR-8082, hsa-miR-8485, hsa-miR-874-5p, hsa-miR-877-3p, hsa-miR-888-3p, hsa-miR-888-5p, hsa-miR-889-3p, hsa-miR-889-5p, hsa-miR-9-3p, hsa-miR-924, hsa-miR-92a-1-5p, hsa-miR-92a-2-5p, hsa-miR-92a-3p,
hsa-miR-92b-3p, hsa-miR-93-3p, hsa-miR-93-5p, hsa-miR-933, hsa-miR-937-5p, hsa-miR-939-5p, hsa-miR-940, hsa-miR-942-3p, hsa-miR-942-5p, hsa-miR-944, hsa-miR-95-5p, hsa-miR-98-3p, hsa-miR-98-5p, hsa-miR-99b-3p
